Organism: Mus musculus
Source: CellMarker 2.0
Tissue: Endodontium
Condition: normal

Marker genes (1):
- Cd24a (CD24a antigen): experiment (PMID 32284993)

Cell type: Stem cell, Endodontium
Cell Ontology: CL:0000034
Papers: Regeneration of pulpo-dentinal-like complex by a group of unique multipotent CD24a + stem cells. Science advances 2020 (PMID 32284993)
